RP11-666A8.9
Homo sapiens, miEAA, NPInter mature

microRNAs (6):
- hsa-miR-15b-5p
- hsa-miR-16-1-3p
- hsa-miR-195-3p
- hsa-miR-424-5p
- hsa-miR-497-3p
- hsa-miR-503-3p
